# NALIDIXIC ACID

Organism: Homo sapiens
Source: DGIdb

Targets (4):
- BAZ2B (bromodomain adjacent to zinc finger domain 2B): DTC
- EHMT2 (euchromatic histone lysine methyltransferase 2): DTC
- G6PD (glucose-6-phosphate dehydrogenase): FDA, PharmGKB
- TOP2A (DNA topoisomerase II alpha): TTD
